Gene list: T68-Liver Female 8W
Species: Rattus norvegicus
Database: Enrichr library MoTrPAC 2023
Set type: genes responding to endurance training in rat tissues
Resource: https://motrpac-data.org/

Up-regulated or higher (14):
- AABR07047899.1
- AC141220.4
- Acox3 (acyl-CoA oxidase 3, pristanoyl)
- Ammecr1l (AMMECR1 like)
- Arhgef3 (Rho guanine nucleotide exchange factor 3)
- Glyatl1 (glycine-N-acyltransferase-like 1)
- Gns (glucosamine (N-acetyl)-6-sulfatase)
- Loxl4 (lysyl oxidase-like 4)
- Mast4 (microtubule associated serine/threonine kinase family member 4)
- Ndst1 (N-deacetylase and N-sulfotransferase 1)
- Nfyb (nuclear transcription factor Y subunit beta)
- Rup2l1 (urinary protein 2 like 1)
- Spatc1l (spermatogenesis and centriole associated 1-like)
- Zfp68 (zinc finger protein 68)

Down-regulated or lower (14):
AABR07039446.1 AABR07046657.1 AABR07071898.1 Ankrd40 Apoa1 C14h1orf146 Ccnd1 Id2 Kcnk5 Lmod2 LOC108348081 Ltb Pglyrp2 Smagp
